Zfp384
Mus musculus, miEAA, NPInter mature

microRNAs (8):
mmu-miR-122-5p, mmu-miR-185-5p, mmu-miR-191-3p, mmu-miR-1950, mmu-miR-1966-5p, mmu-miR-3473a, mmu-miR-432, mmu-miR-493-3p
